# Natural killer  cells, Immune_plus

Organism: Homo sapiens
Source: ScType database
Tissue: Immune_plus

Expressed markers (19):
CD2 CD69 COX6A2 FCGR3A FCGR3B GNLY GZMA GZMB GZMM IL2RB ITGAM KIR2DL4 KLRB1 KLRD1 KLRK1 NCAM1 NCR1 NKG7 ZMAT4

Markers expected to be absent (6):
CD247, CD3D, CD3E, CD3G, CD4, CD8A
